Organism: Homo sapiens
Source: Orphanet rare diseases and associated genes

Associated genes (1):
- SRC (SRC proto-oncogene, non-receptor tyrosine kinase): disease-causing germline mutation(s) (gain of function), PMID:26936507

Disease: Hereditary thrombocytopenia with early-onset myelofibrosis
A rare syndromic constitutional thrombocytopenia characterized by thrombocytopenia with increased bleeding tendency (leading to epistaxis, menorrhagia, and petechiae), in combination with myelofibrosis and splenomegaly. Platelets may be abnormally large or small and partly hypo- or agranular, plasma thrombopoietin is elevated, and the number of megakaryocytes in the bone marrow increased. Additional non-hematologic manifestations have been described in some patients, including mild bone abnormalities and facial dysmorphism with large forehead, hypertelorism, deep-set eyes, and wide nostrils.
Identifier: ORPHA:480851
Parent terms: is a Syndromic constitutional thrombocytopenia; is a Myeloproliferative neoplasm
